Organism: Mus musculus
Source: Mouse Genome Informatics, Mammalian Phenotype annotations of single-gene genotypes

Genes whose perturbation gives this phenotype (74):
- Anta: Anta/Anta<+>
- Spink14 (serine peptidase inhibitor, Kazal type 14): Spink14<tm1e(KOMP)Wtsi>/Spink14<tm1e(KOMP)Wtsi>
- Gpr132 (G protein-coupled receptor 132): Gpr132<tm1Witt>/Gpr132<tm1Witt> PMID:11371358
- Nfe2l2 (nuclear factor, erythroid derived 2, like 2): Nfe2l2<tm1Mym>/Nfe2l2<tm1Mym> PMID:11576348
- Clec4a2 (C-type lectin domain family 4, member a2): Clec4a2<tm1Yiw>/Clec4a2<tm1Yiw> PMID:18204462
- Unc93b1 (unc-93 homolog B1, TLR signaling regulator): Unc93b1<tm1.1Kmiy>/Unc93b1<tm1.1Kmiy> PMID:21683627
- Tcra (T cell receptor alpha chain): Tcra<tm1Mjo>/Tcra<tm1Mjo> PMID:8208291
- Atxn3 (ataxin 3): Atxn3<tm1a(KOMP)Wtsi>/Atxn3<tm1a(KOMP)Wtsi>
- Cxcr2 (C-X-C motif chemokine receptor 2): Cxcr2<tm1a(EUCOMM)Wtsi>/Cxcr2<tm1a(EUCOMM)Wtsi>
- C1qtnf6 (C1q and tumor necrosis factor related protein 6): C1qtnf6<tm1Yiw>/C1qtnf6<tm1Yiw> PMID:26404464
- Fcrlb (Fc receptor-like B): Fcrlb<tm1Pdb>/Fcrlb<tm1Pdb> PMID:20869045
- Fbn1 (fibrillin 1): Fbn1<tm2.1Hcd>/Fbn1<+> PMID:24107997; Fbn1<tm3.1Hcd>/Fbn1<+> PMID:24107997
- Rasgrp1 (RAS guanyl releasing protein 1): Rasgrp1<m1Anu>/Rasgrp1<+> PMID:24336796; Rasgrp1<m1Anu>/Rasgrp1<m1Anu> PMID:24336796
- Il12rb2 (interleukin 12 receptor, beta 2): Il12rb2<tm1Jm>/Il12rb2<tm1Jm> PMID:16081683
- Rc3h1 (RING CCCH (C3H) domains 1): Rc3h1<san>/Rc3h1<san> PMID:15917799
- C1qa (complement component 1, q subcomponent, alpha polypeptide): C1qa<tm1Mjw>/C1qa<tm1Mjw> PMID:9590289
- Xkrx (XK related, X-linked): Xkrx<tm1b(EUCOMM)Wtsi>/Xkrx<tm1b(EUCOMM)Wtsi>
- Ro60 (Ro60, Y RNA binding protein): Ro60<tm1Woln>/Ro60<tm1Woln> PMID:12788971; Ro60<tm1Woln>/Ro60<+> PMID:12788971
- Rubcn (RUN domain and cysteine-rich domain containing, Beclin 1-interacting protein): Rubcn<em1Dgre>/Rubcn<em1Dgre> PMID:27096368
- Igh (immunoglobulin heavy chain complex): Igh<tm2.1Hws>/Igh<tm2.1Hws> PMID:19050258
- Syt7 (synaptotagmin VII): Syt7<tm1Nan>/Syt7<tm1Nan> PMID:12925704
- Sirt1 (sirtuin 1): Sirt1<tm1Mcby>/Sirt1<tm1Mcby> PMID:18687325
- Dnase1 (deoxyribonuclease I): Dnase1<tm1Tmo>/Dnase1<tm1Tmo> PMID:10835632; Dnase1<tm1Tmo>/Dnase1<+> PMID:10835632; Dnase1<tm2092.1Arte>/Dnase1<tm2092.1Arte> PMID:30758851
- Tnip1 (TNFAIP3 interacting protein 1): Tnip1<tm1.1Pcoh>/Tnip1<tm1.1Pcoh> PMID:21606507; Tnip1<Gt(E059E05)Wrst>/Tnip1<Gt(E059E05)Wrst> PMID:22011580
- Jak1 (Janus kinase 1): Jak1<M1Mhda>/Jak1<+> PMID:23791841
- Bhlhe40 (basic helix-loop-helix family, member e40): Bhlhe40<tm1Tan>/Bhlhe40<tm1Tan> PMID:11668339
- Traf3ip2 (TRAF3 interacting protein 2): Traf3ip2<tm1.1Lix>/Traf3ip2<tm1.1Lix> PMID:22585710
- Def6 (differentially expressed in FDCP 6): Def6<Gt(OST307148)Lex>/Def6<Gt(OST307148)Lex> PMID:16470246
- Tank (TRAF family member-associated Nf-kappa B activator): Tank<tm1Aki>/Tank<tm1Aki> PMID:19668221
- anan: anan/anan; anan/anan<+>
- Dcbld2 (discoidin, CUB and LCCL domain containing 2): Dcbld2<tm1a(KOMP)Wtsi>/Dcbld2<tm1a(KOMP)Wtsi>
- Il2rb (interleukin 2 receptor, beta chain): Il2rb<tm1Mak>/Il2rb<tm1Mak> PMID:7770771
- Apoe (apolipoprotein E): Apoe<tm1Unc>/Apoe<tm1Unc> PMID:18325838
- Mir210 (microRNA 210): Mir210<tm1.1Wtsi>/Mir210<tm1.1Wtsi> PMID:23960236
- Dffb (DNA fragmentation factor, beta subunit): Dffb<em1(IMPC)Wtsi>/Dffb<em1(IMPC)Wtsi>
- Bcl2l11 (BCL2 like 11): Bcl2l11<tm1.1Ast>/Bcl2l11<tm1.1Ast> PMID:18275831
- Tpp2 (tripeptidyl peptidase II): Tpp2<tm1.1Gnie>/Tpp2<tm1.1Gnie> PMID:25414442
- Fasl (Fas ligand): Fasl<gld>/Fasl<gld> PMID:6693832; Fasl<gld>/Fasl<gld> PMID:19794494; Fasl<tm1.1Ast>/Fasl<tm1.1Ast> PMID:19794494; 1 more
- Tlr7 (toll-like receptor 7): Tlr7<em2Anu>/Tlr7<em2Anu> PMID:35477763; Tlr7<em2Anu>/Tlr7<+> PMID:35477763; Tlr7<em2Anu>/Y PMID:35477763
- Lbr (lamin B receptor): Lbr<ic-J>/Lbr<+> PMID:27483354
- andra: andra/andra
- Fas (Fas cell surface death receptor): Fas<lpr-cg>/Fas<lpr-cg> PMID:2406366; Fas<lpr>/Fas<lpr> PMID:309911; Fas<lpr>/Fas<lpr> PMID:11067882; 7 more
- Nfkbia (nuclear factor of kappa light polypeptide gene enhancer in B cells inhibitor, alpha): Nfkbia<tm1.1Pjc>/Nfkbia<tm1.1Pjc> PMID:20696914
- Zc3h12a (zinc finger CCCH type containing 12A): Zc3h12a<tm1Aki>/Zc3h12a<tm1Aki> PMID:19322177
- Ighg1 (immunoglobulin heavy constant gamma 1 (G1m marker)): Ighg1<em1Wliu>/Ighg1<em1Wliu> PMID:30287618
- Lyn (Lyn proto-oncogene, Src family tyrosine kinase): Lyn<tm1Ard>/Lyn<tm1Ard> PMID:20512127; Lyn<tm1Ard>/Lyn<tm1Ard> PMID:19201855
- Cybb (cytochrome b-245, beta polypeptide): Cybb<tm1Din>/Cybb<tm1Din> PMID:27096368
- Mims2 (mitochondrial inner membrane scaffold 2): Fam210b<em1Cya>/Fam210b<em1Cya> PMID:39000360
- Ikzf3 (IKAROS family zinc finger 3): Ikzf3<tm1Kge>/Ikzf3<tm1Kge> PMID:12574333
- Trem1 (triggering receptor expressed on myeloid cells 1): Trem1<tm1(KOMP)Vlcg>/Trem1<tm1(KOMP)Vlcg>
- Tnfrsf13b (tumor necrosis factor receptor superfamily, member 13b): Tnfrsf13b<tm1Vmd>/Tnfrsf13b<tm1Vmd> PMID:12594954
- Lat2 (linker for activation of T cells family, member 2): Lat2<tm1Mal>/Lat2<tm1Mal> PMID:17918199
- anaya: anaya/anaya
- Tlr8 (toll-like receptor 8): Tlr8<tm1Vlcg>/Tlr8<tm1Vlcg> PMID:20811154
- Prkcd (protein kinase C, delta): Prkcd<tm1Qxu>/Prkcd<tm1Qxu> PMID:11976686
- Dclk1 (doublecortin-like kinase 1): Dclk1<tm1a(EUCOMM)Wtsi>/Dclk1<tm1a(EUCOMM)Wtsi>; Dclk1<tm1a(EUCOMM)Wtsi>/Dclk1<+>
- Tusc2 (tumor suppressor 2, mitochondrial calcium regulator): Tusc2<tm1Avi>/Tusc2<tm1Avi> PMID:17318811; Tusc2<tm1Avi>/Tusc2<+> PMID:17318811
- Scarf1 (scavenger receptor class F, member 1): Scarf1<tm1Tkms>/Scarf1<tm1Tkms> PMID:23892722
- Cd1d1 (CD1d1 antigen): Cd1d1<tm1Luc>/Cd1d1<tm1Luc> PMID:12902521
- Lat (linker for activation of T cells): Lat<tm1.1Mal>/Lat<tm1.1Mal> PMID:16887989; Lat<tm1.1Lov>/Lat<tm1.1Lov> PMID:12065840
- Cog6 (component of oligomeric golgi complex 6): Cog6<tm1a(EUCOMM)Wtsi>/Cog6<tm1a(EUCOMM)Wtsi>
- Gpx7 (glutathione peroxidase 7): Gpx7<tm1Whle>/Gpx7<tm1Whle> PMID:23123197
- C4b (complement C4B): C4b<tm1Crr>/C4b<tm1Crr> PMID:11067882
- Pld4 (phospholipase D family member 4): Pld4<thss>/Pld4<thss> PMID:30679154
- Cdkn1a (cyclin dependent kinase inhibitor 1A): Cdkn1a<tm1Tyj>/Cdkn1a<tm1Tyj> PMID:10655105
- Scara5 (scavenger receptor class A, member 5): Scara5<tm1Ktry>/Scara5<tm1Ktry> PMID:23499552
- Trex1 (three prime repair exonuclease 1): Trex1<tm1Tld>/Trex1<tm1Tld> PMID:22284419
- Btn2a2 (butyrophilin, subfamily 2, member A2): Btn2a2<tm1.2Wrth>/Btn2a2<tm1.2Wrth> PMID:26809444
- Adgrd1 (adhesion G protein-coupled receptor D1): Adgrd1<tm1b(EUCOMM)Wtsi>/Adgrd1<tm1b(EUCOMM)Wtsi>
- Ifih1 (interferon induced with helicase C domain 1): Ifih1<Rgsc422>/Ifih1<+> PMID:24530055
- Fen1 (flap structure specific endonuclease 1): Fen1<tm3.1Bhsh>/Fen1<tm3.1Bhsh> PMID:17589521; Fen1<tm3.1Bhsh>/Fen1<+> PMID:17589521
- Plcl2 (phospholipase C-like 2): Plcl2<tm1Tta>/Plcl2<tm1Tta> PMID:14517301
- Il6st (interleukin 6 signal transducer): Il6st<tm1Thir>/Il6st<tm1Thir> PMID:12370259
- Polb (polymerase (DNA directed), beta): Polb<tm1.1Jbsw>/Polb<tm1.1Jbsw> PMID:24388753; Polb<tm1.1Jbsw>/Polb<+> PMID:24388753

Further genes annotated to more specific terms (40):
Blnk, C9orf72, Cd22, Cd276, Cd72, Cd79a, Cr2, Cyp19a1, Dtx1, E2f2, Esr1, Fcgr2b, Fcmr, Fgl1, Gadd45a, Grk6, H2-Ab1, Havcr1, Igh-J, Ighm, Il10ra, Lig4, Mfge8, Mir146, Mta2,
Ncf2, Nlrp3, Pgap3, Pik3c2a, Pkn1, Ptpn22, Ptpn6, Ptprc, Rassf5, Rnf128, Tbc1d10c, Thbs1, Timd4, Tyrobp, Was

Phenotype: increased anti-nuclear antigen antibody level
elevated level of antibodies to nuclear antigens present in the sera
Identifier: MP:0004794
Synonyms: increased ANA level
Parent terms: is a increased autoantibody level
Child terms with annotated genes: increased anti-double stranded DNA antibody level (67); increased anti-single stranded DNA antibody level (19); increased anti-histone antibody level (11); increased anti-chromatin antibody level (13)
